Organism: Schizosaccharomyces pombe
Source: PomBase single-locus phenotype annotations

Genes whose perturbation gives this phenotype (3):
- cdc15 (F-BAR domain protein Cdc15): cdc15-delta3(IDR) (partial_amino_acid_deletion, Not assayed or wild type, microscopy) PMID:31509478; cdc15-delta2(IDR) (partial_amino_acid_deletion, Not assayed or wild type, microscopy) PMID:31509478
- rst2 (DNA-binding transcription factor, glucose starvation sensing, Rst2): rst2+ (wild_type, Overexpression, microscopy) PMID:29316864
- scw1 (RNA-binding protein Scw1): scw1-1 (unknown, Not assayed or wild type, microscopy) PMID:12242222; scw1delta (deletion, microscopy) PMID:12242222

Further genes annotated to more specific terms (36):
- ace2 (DNA-binding transcription factor Ace2)
- act1 (actin)
- bir1 (survivin Bir1)
- cdc4 (myosin II light chain cdc4)
- cdc8 (tropomyosin)
- chs2 (chitin synthase-like protein 2)
- ckb1 (CK2 family regulatory subunit Ckb1)
- csc1 (FHA domain-containing protein)
- erg4 (C-24(28) sterol reductase Erg4)
- fkh2 (DNA-binding forkhead transcription factor Fkh2)
- grn1 (GTPase Grn1)
- imp2 (F-BAR domain protein Imp2)
- lkh1 (dual-specificity)
- mbx1 (DNA-binding transcription factor, MADS-box Mbx1)
- mcs6 (transcription factor TFIIH associated cyclin-dependent protein kinase Mcs6)
- mkh1 (MEK kinase (MEKK) Mkh1)
- myo1 (myosin I myo1)
- myo2 (myosin II heavy chain myo2)
- myp2 (Myo3-like myosin II heavy chain myp2)
- naa25 (NatB N-acetyltransferase complex regulatory subunit Naa25)
- nda3 (beta-1 tubulin)
- nrm1 (protein nrm1)
- par1 (serine/threonine protein phosphatase PP2A regulatory subunit B-56 Par1)
- ppb1 (calcium-dependent serine/threonine protein phosphatase calcineurin catalytic subunit Ppb1)
- pxl1 (paxillin-like protein Pxl1)
- rgf3 (RhoGEF for Rho1, Rgf3)
- rho1 (Rho family GTPase Rho1)
- rng2 (IQ motif containing GTPase activating protein)
- sec10 (exocyst complex subunit Sec10)
- sec6 (exocyst complex subunit Exo3)
- sec8 (exocyst complex subunit Exo4)
- sec9 (protein transport protein)
- sep1 (DNA-binding forkhead transcription factor Sep1)
- sgf73 (SAGA complex deubiquitinating submodule subunit Sgf73)
- sid1 (PAK-like GC kinase Sid1)
- ulp1 (SUMO deconjugating enzyme Ulp1)

Phenotype: elongated multinucleate multiseptate cell, single septa between nuclei
A cell morphology phenotype in which a cell is elongated, has two or more nuclei and more than one septum, and the septa not grouped together, but are located so as to form separate compartments with a single nucleus in each.
Identifier: FYPO:0003343
Parent terms: is a multinucleate multiseptate vegetative cell; is a elongated multinucleate cell
Child terms with annotated genes: elongated multinucleate multiseptate vegetative cell, single septa between nuclei (36); elongated multinucleate multiseptate cell, single septa between nuclei, during stationary phase (2)
